Organism: Homo sapiens
Source: Harmonizome dataset CCLE Cell Line Gene CNV Profiles
Set type: cell line
Association: gene-cell line associations by copy number variation of gene across cell lines
Measurement: copy number variation by microarray

High copy number (569):
BOLL RFTN2 PLCL1 MARS2 DKFZp434L192 LOC650226 OR4C11 LINC00839 ZNF37BP MYH13 MYH4 MYH8 MFSD6 NEMP2 POM121L12 MAGOH2P SCO1 TMEM220 ADPRM MYH3 MYH1 MYH2 LOC441666 PIRT TMEM238L
OR4C6 PCDHA11 NAB1 ZNF18 DNAH9 LOC100130357 GFOD1 TBC1D7 OR4S2 LOC100130452 CCDC150 S1PR3 MIR3153 CKS2 SECISBP2 SEMA4D SHC3 GADD45G UNQ6494 RNF182 CD83 OR4P4 MCUR1 RANBP9 NOL7
OR4A15 MIR4290 LOC286370 LINC01501 DIRAS2 MAP2K4 MIR744 ANP32B OR4C15 OR4C16 MIR4289 LOC286238 NXNL2 SPIN1 SHISA6 LOC392364 SPATA31E1 CTSLP8 PHACTR1 SNORA84 MIR3651 LINC00475 LOC100128076 IARS1 SPTLC1
CDK20 SPATA31C2 PGAP1 GTF3C3 C2orf66 OR4A16 STK17B OR5M10 SIRT5 DNAH7 HSPE1-MOB4 HSPD1 HSPE1 MOB4 COQ10B SF3B1 OR5L2 OR5D18 OR5L1 OR5D14 OR5D13 OR4C46 SLC39A10 TRMO HEMGN
OR4A5 CXCL2 PPBPP2 CXCL3 NFIL3 FOXE1 LOC100129316 AUH ZNF713 SEPTIN14 TRIM14 NANS LOC100507205 TDRD7 TMOD1 LINC00670 NCBP1 XPA MIR4670 LOC286359 ARHGAP44 ELAC2 LOC100128361 ANKRD19P BICD2
IPPK PARM1 ANKAR OSGEPL1 ORMDL1 ASNSD1 PMS1 SLC40A1 MIR3910-2 MIR3910-1 TRIM51HP NOL8 TRIM48 OMD CTSV SLC71A3P GAS2L1P2 NUTM2G OR5M11 ROR2 ZNF484 FGD3 OR5M1 ANKRD44 PF4
PPBP CXCL5 CXCL1 PF4V1 WDR75 TBC1D2 EPGN GLS CORO2A MIR548D2 MIR548AA2 OGN BTC MYOCD CCDC180 TSTD2 NINJ1 CARD19 MIR4291 SUSD3 MIR2278 COX10 CDRT15 MGC12916 HS3ST3A1
NABP1 STAT4 LGALS9B MIR3147 GUSBP10 ZNF716 LINC01446 AGTR2 CAVIN2 PCGEM1 EREG MTRNR2L1 FAM27E5 BARX1 ZNF479 AKAP19 MSTN MIR561 LOC100507346 MIR24-1 MIR3074 MIR23B MIR27B ZNF510 FLJ42102
LOC100499484 LOC441454 INPP1 TMEFF2 SUGT1P4-STRA6LP-CCDC180 LOC441455 PRXL2C HECW2 NUTM2F LCN12 FBXW5 C8G MIR4479 TRAF2 ZNF169 PTPDC1 CLIC3 PTGDS LCNL1 PAXX HABP4 OR5M8 MIR205HG MIR205 ZNF782
LOC100132781 FBP1 FBP2 CXCL6 OR5D16 OR9G9 OR5AR1 OR9G1 OR5AP2 COL3A1 MIR1245B MIR3606 MIR1245A STAT1 SUMF2 PHKG1 FKBP9P1 BNIP3 PPP2R2D FLJ36000 LINC01164 GABBR2 NUPR2 CHCHD2 AREG
ASPN CDRT15P1 COX10-DT HS3ST3B1 DPYSL4 STK32C NKX6-2 CDRT15L2 TFPI HIBCH NATD1 TMEM11 WNK2 USP22 CCDC144NL DPP7 GRIN1 MAN1B1 ZNF511 TUBGCP2 ADAM8 VENTX UTF1 MIR202 KNDC1
ADGRA1 OR8J1 OR5M9 OR5M3 CFAP46 OR8K1 ZNF367 LOC158434 MIRLET7F1 MIRLET7D MIRLET7A1 LINC02603 HSD17B3 SLC35D2 NPDC1 FUT7 LINC02908 MAN1B1-DT SAPCD2 UAP1L1 ABCA2 ENTPD2 CDC14B LOC100132077 OR8H1
OR5T1 FAM120AOS FAM120A2P OR8K3 FAM120A MAP2K3 PWWP2B LINC02870 LRRC27 VSTM2A-OT1 VSTM2A INPP5A OR10AG1 TRIM51 OR5I1 OR5W2 MIR3129 DIRC1 MRPS17 NIPSNAP2 PSPH SNORA15 CCT6A ECM2 CDRT7
MYO1B JAKMIP3 JARID2 CCDC144CP LINC00092 LOC158435 AOPEP DHRS7B FANCC SPECC1 KCNJ18 KCNJ12 FUOM CALY PRAP1 LINC01168 OR8U3 OR8U1 FSIP2 ALDH3A1 SLC47A2 ALDH3A2 PHF2 SLC71A2 CDRT4
TVP23C-CDRT4 TVP23C GULP1 MIR4731 MEIS3P1 COL5A2 AKAP10 LOC441601 CALCRL SACK1G ADGRA3 ECHS1 OR5T3 MIR3944 PAOX ERCC6L2-AS1 TBC1D26 KRT16P3 CDRT15P2 ULK2 LOC646813 SLC47A1 RNF112 PEMT MED9
RASD1 TRIM16 FBXW10B TEKT3 MTHFD2L SMCR5 SREBF1 MIR33B KRT17P5 SLC5A10 PRPSAP2 PPL VOPP1 LANCL2 LINC02693 MIR1288 ERCC6L2 ZSWIM2 ZNF286A EPN2-IT1 EPN2-AS1 B9D1 MAPK7 MFAP4 MIR1180
COPS3 PLD6 FLCN NT5M MPRIP SEC61G ADORA2B ZNF287 CENPV UBB ZSWIM7 TTC19 PMP22 GID4 TOM1L2 DRG2 ATPAF2 DRC3 MYO15A LLGL1 FLII ALKBH5 SHMT1 SMCR8 MIEF2
ZNF624 EVPLL TOP3A TVP23B FBXW10 ZNF286B FOXO3B CCDC144BP RAI1 MIRLET7C MIR99A KRTAP5-8 KRTAP5-7 NCOR1 KRTAP5-9 KRTAP5-10 PIGL OR4C13 OR8U8 SNHG29 LRRC75A SNORD65 SNORD49A SNORD49B TRPV2
FRG2B CENPP GRAP TRIM16L NADSYN1 TBC1D28 FAM171B KRTAP5-11 TNFRSF13B EPN2 ZC3H15 EGFR-AS1 OR4C12 EGFR DHCR7 PCDHA10 OR5T2 MIR125B2 OR5J2 MIR3664 ITGAV SPDYE4 CCDC42 MRPL33 RBKS
SYK SPRN FOLH1 MFSD6L SLC4A1AP MYH10 OR5AS1 OR8H3 OR8K5 OR8J3 PIK3R6 TRIM64C KRT16P2 MIR99AHG OR8H2 OR8I2 SHANK2-AS1 ATP8A2 PIK3R5 DHRS7C CFAP52 NTN1 OR5F1 OR7E5P RCVRN
GLP2R USP43 AQP12B PCDHA1 PCDHA3 PCDHA6 PCDHA7 PCDHA4 PCDHA2 PCDHA5 PCDHA8 PCDHA9 AQP12A STX8 GRAPL GAS7 SPRNP1 TLR4 KIF1A SYCE1 SCART1 SNORA70C CYP2E1 SHANK2 TRIM32
ATP6V1G1 WHRN SLC31A2 FKBP15 AMBP KIF12 ZNF618 TMEM268 AKNA ASTN2-AS1 MIR455 CPNE4 LINC00474 TNFSF8 POLE3 HDHD3 ALAD PRPF4 RNF183 BSPRY RGS3 C9orf43 ZFP37 ORM2 WDR31
CDC26 SLC31A1 TNC LOC100505478 TNFSF15 COL27A1 ZNF804A CTTN PTCH1 DELEC1 SLC46A2 FADD PAPPA MIR548K PPFIA1 PYDC2 GMNC FAM225B FAM225A

Low copy number (309):
MIR4449, USP46, GPR75, DANCR, GABRB3, DCUN1D4, TNIK, SGCB, HTR1A, PNPLA4, MAGEB10, LRRC66, RASL11B, SPATA18, DCAF8L1, GPR75-ASB3, ERVMER34-1, LINC01618, SNORA26, DCAF8L2, PPP4R3C, TRIOBP, ABCC8, PRPS2, PSME4,
RGS13, SLF1, ZNF28, SCFD2, ADGRF2P, MCTP1, LOC100506172, SHLD2, ARMH3, CEP170, ARHGAP40, LOC728323, SPOCK3, NELL1, KIAA0825, MAB21L4, AGXT, STK25, LOC200772, BOK, THAP4, SEPTIN2, ATG4B, RTP5, PDCD1,
HDLBP, BCAS1, ANO7, PLEKHG1, CDH10, PCYT1B, TRABD2B, PARD3, NEU4, D2HGDH, GAL3ST2, RUNX1-IT1, CCSER1, CAMK2D, MTERF4, PPP1R7, LINC00698, FYN, SNAR-H, RYR3, KCNJ11, DTYMK, ING5, PPP1R15B, TACR1,
OR4N4, NEDD9, ARIH1, ZNF679, FARP2, ADAMTS3, CA10, CHRM3, FAM201A, BOK-AS1, FRMPD4, BCL9, ANKRD18A, ZNF257, ARHGEF10, LRRTM4, PASK, AIM2, IFI16, MPZ, CFAP126, SDHC, ME3, CIMIP6, FMO9P,
HSD17B7, MIR556, SPATA46, UHMK1, C1orf226, MIR4654, LRP1B, FCRLA, FCRLB, DUSP12, RPL31P11, PYHIN1, LINC01133, OR10J3, CFAP45, DUSP23, OR10J1, VSIG8, CRP, ACKR1, CADM3-AS1, CADM3, TOMM40L, APOA2, FCER1G,
NR1I3, PCP4L1, ADAMTS4, MIR5187, NDUFS2, KLHDC9, TSTD1, PFDN2, ARHGAP30, B4GALT3, UFC1, NECTIN4, PPOX, USP21, USF1, NIT1, DEDD, MIR1295A, FMO3, MIR1295B, SNED1, CCDC190, ADAMTS14, INPP4A, SH2D1B,
OLFML2B, KCNJ10, PIGM, PEA15, SUMO1P3, CASQ1, NHLH1, ATP1A2, DCAF8, NCSTN, ITLN2, ITLN1, SLAMF7, LY9, TAGLN2, FCRL6, IGSF9, APCS, OR10J5, F11R, LINC00624, UAP1, PEX19, SLAMF6, CD84,
IGSF8, KCNJ9, COPA, ATF6, PTER, FCER1A, SNHG28, SLAMF8, STXBP5-AS1, OR4M2, SLAMF1, MIR3658, RUNX1, TSPYL6, FAM78B, MIR921, VANGL2, HSPA6, FCGR2A, DAB1, SLAMF9, SATB2-AS1, SPANXA2-OT1, DDR2, OSGIN2,
NOS1AP, SATB2, LOC100507140, MAIP1, CFLAR-AS1, BZW1, HYCC2, CFLAR, CD244, AOX1, TYW5, ORC2, NDUFB3, MTHFD1L, CASP10, KCTD18, C2orf69, SGO2, LINC01060, SPATS2L, PPIL3, CLK1, NIF3L1, AOX2P, EIF5AL1,
CARF, WDR12, CRYGC, CRYGD, CRYGB, MROH9, PLEKHM3, TMEM237, LINC01347, CD48, CASP8, FAM117B, ICA1L, ACYP2, CRYGA, VASH2, ANGEL2, FLVCR1, STRADB, PDE4D, CCNYL1, FZD5, METTL21A, MIR4775, LOC440040,
TRAK2, TPTE2P1, CD28, MAGI1, LOC63930, LOC200726, ADAM23, SNORD70, SNORD11, SNORD11B, IGFBP5, RPL37A, NOP58, CTLA4, FZD7, CATSPERT, CDK15, SNORD51, SNORA41, EEF1B2, MIR3130-2, MIR3130-1, FTCDNL1, ALS2, LOC100507443,
C2orf80, IGFBP2, CREB1, ICOS, ZBTB18, FLACC1, CASC15, MPP4, CYP20A1, NLGN1, NDUFS1, GCSHP3, CMKLR2, MDH1B, FASTKD2, SUMO1, PECR, TMEM169, ANKRD30BP2, INO80D, ZDBF2, NRP2, ATIC, FN1, CDCA7L,
BRINP3, LINC01963, IDH1, IDH1-AS1, RAPH1, ABI2, CPO, MIR2355, XRCC5

Gene list: KYSE30
